# Histidine phosphatase superfamily, clade-2

Organism: Homo sapiens
Source: Harmonizome dataset InterPro Predicted Protein Domain Annotations
Set type: protein domain
Association: protein-protein domain associations by sequence similarity to domain signatures
Measurement: association by computational motif search

Genes (8):
ACP6, MINPP1, ACP2, PPIP5K1, ACP4, ACP3, PXYLP1, PPIP5K2

Link: https://www.ebi.ac.uk/interpro/entry/IPR000560
